GO term: cardiac myofibril
Species: Macaca mulatta
Database: Gene Ontology annotations
Description: A cardiac myofibril is a myofibril specific to cardiac muscle cells.
Identifier: GO:0097512
Parent terms: is a myofibril
Aspect: cellular component
Evidence codes: IEA electronic annotation

Genes annotated directly: located in, IEA (5):
- DES (desmin)
- MYBPC3 (myosin binding protein C3)
- MYH7B (myosin heavy chain 7B)
- MYL2 (myosin light chain 2)
- TNNT2 (troponin T2, cardiac type)
